SF3B4
Homo sapiens, miEAA, miRTarBase mature

microRNAs (4):
hsa-let-7c-5p hsa-miR-10a-5p hsa-miR-296-3p hsa-miR-423-3p
